Organism: Homo sapiens
Source: Gene Ontology annotations
Aspect: biological process
Evidence codes: IMP mutant phenotype

Genes annotated directly (1):
- KCNA5 (potassium voltage-gated channel subfamily A member 5): involved in, IMP PMID:23264583

GO term: membrane repolarization during bundle of His cell action potential
The process in which ions are transported across a membrane such that the bundle of His cardiac muscle cell membrane potential changes in the direction from the positive membrane potential at the peak of the action potential towards the negative resting potential.
Identifier: GO:0086050
Synonyms: membrane repolarization during bundle of His cardiac muscle cell action potential
Parent terms: is a membrane repolarization during cardiac muscle cell action potential; part of bundle of His cell action potential
